Brain - Hippocampus Female 70-79
Homo sapiens, Enrichr library GTEx Tissues V8 2023

Set type: genes expressed above or below average in a tissue or tissue sample
Resource: https://gtexportal.org/home/

Up-regulated or higher (58):
ABCG2, ADAP1, ADARB2, AK5, AMER2, C12orf76, C1QL2, CCDC85B, CCK, CNIH2, COPS9, CSAG1, FAM107A, FXYD7, GPR37, GPR62, HDDC2, IFNA6, KCNG4, KCNMB4, KCNN1, KLHL32, KLRC2, KLRC3, LY6H,
MT3, NANOS3, NECAB1, NEUROG1, NKX6-2, OLFM1, OLIG1, OLIG2, OMG, OPALIN, OR4F29, OR4F5, PCDH9, PDE6B, PEX5L, PHACTR3, PIP4K2A, PRR18, QDPR, RAPGEF4, SHTN1, SLC24A2, SLCO1A2, SLITRK1, SOX8,
TBR1, TFPT, THEMIS, TMEM160, TMEM235, TMPRSS5, TNR, TTYH2
